Organism: Homo sapiens
Source: Enrichr library ChEA 2022
Set type: target genes near binding peaks of a transcription factor in ChIP experiments
Resource: https://maayanlab.cloud/chea3/

Genes (1759):
AACS AADACL2 AARD ABCA3 ABCC1 ABCG2 ABHD12 ABHD15 ACACA ACADL ACADM ACAP3 ACBD6 ACOT7 ACSF3 ACSM2A ACTR3 ACVR1 ACVR1B ADAM12 ADAM32 ADAP1 ADAR ADARB1 ADAT3
ADCY1 ADCY2 ADCY3 ADCY5 ADCY9 ADD1 ADGRA1 ADGRA3 ADGRG2 ADGRG6 ADIG ADIPOR1 ADNP ADPGK ADRA2C ADRB1 AEBP2 AFAP1L1 AFDN AFF4 AFG2B AGAP1 AGAP3 AGFG2 AGL
AGO3 AGPAT3 AGTPBP1 AHCYL1 AHNAK2 AHRR AK2 AK4 AKAP1 AKAP9 ALDH1A3 ALDH5A1 ALDOA ALDOC ALG2 ALG5 ALKBH5 ALPL AMDHD2 AMZ2 ANAPC13 ANAPC15 ANGPTL1 ANK1 ANKLE2
ANKMY1 ANKRD12 ANKRD13B ANKRD18A ANKRD30BL ANKRD33B ANKRD36 ANKRD37 ANKRD44 ANKRD50 ANKRD6 ANKS1B ANKS6 ANO1 ANTKMT AP2A2 AP4E1 AP5B1 APBB3 APEH APOB APPL1 ARC ARFGAP1 ARHGAP19
ARHGAP20 ARHGAP21 ARHGAP29 ARHGAP39 ARHGAP42 ARHGDIA ARHGEF19 ARHGEF7 ARHGEF9 ARL10 ARMC3 ARPP21 ARRDC2 ARRDC4 ARSG ASAH1 ASAH2B ASAP1 ASAP2 ASL ASPHD2 ASPNAT ASPSCR1 ASTN2 ATAD2
ATF3 ATF7IP ATG10 ATG4B ATMIN ATOH7 ATP11B ATP1B3 ATP2A2 ATP2A3 ATP2C1 ATP5F1D ATP9A ATP9B ATR ATRN AVEN AXIN1 B3GALNT1 B3GALT5 B3GALT6 B3GAT3 B3GLCT B4GALT3 B4GALT7
BAALC BAG2 BAGE BAHCC1 BAIAP2 BARX1 BAZ2B BBC3 BBOF1 BBS7 BCKDK BCL2L10 BCL7B BCL7C BEND4 BEND6 BICD2 BIN1 BMP1 BMP2K BMP8B BMPR1A BMPR1B BNC1 BNIP3
BNIP3L BRD1 BRD3 BRD4 BRD7 BRD9 BRI3 BSG BTAF1 BTBD2 BTBD6 BTG3 BUB1B BUD23 C1QTNF12 CABLES1 CABP1 CACNA1B CACNA1D CACNA1H CACNA2D3 CACNG4 CACUL1 CACYBP CALM1
CAMK1D CAMK2B CAMK2N1 CAMSAP1 CAPN12 CAPRIN2 CAPZA2 CAPZB CARD10 CARHSP1 CARM1 CARNS1 CASD1 CASK CASKIN1 CASZ1 CAT CAV1 CBFA2T2 CBR1 CBR3 CBR4 CBX2 CCDC110 CCDC149
CCDC166 CCDC200 CCDC3 CCDC85B CCDC85C CCDC87 CCNI2 CCNJL CCNY CCSAP CCT6A CD1C CD300E CD47 CD72 CD81 CDC34 CDC42 CDC42BPA CDC42BPG CDC42EP1 CDC42EP3 CDC73 CDH4 CDHR3
CDK13 CDK14 CDK15 CDK17 CDK2AP1 CDK5R1 CDKL5 CDKN1A CDON CDYL CDYL2 CEBPD CELSR1 CENPB CEP170B CEP57L1 CEP63 CERKL CERS1 CFAP184 CFAP97 CFAP99 CFHR5 CGGBP1 CH25H
CHAD CHAMP1 CHD2 CHD5 CHD7 CHRAC1 CHRD CHRNA3 CHST12 CHSY1 CHTF18 CIART CIB1 CIP2A CITED1 CKAP2 CKAP4 CLBA1 CLCN7 CLIP4 CLK3 CLPP CLPTM1 CLPTM1L CLSTN2
CMIP CMPK2 CMTM4 CNIH4 CNNM1 CNNM3 CNOT6 CNOT6L CNTRL COG3 COL20A1 COL23A1 COL25A1 COL4A1 COLGALT2 COP1 COPS6 COQ2 CORO1C COX20 COX5A CP CPEB1 CPEB2 CPNE3
CPNE4 CPNE9 CPSF7 CREB3 CREG2 CRIP2 CRLS1 CRMP1 CRTAC1 CRTAP CRYBG3 CSMD3 CTAGE4 CTBP1 CTBS CTDP1 CTDSP1 CTPS2 CUEDC1 CUL1 CUL4A CUX1 CXCL10 CYC1 CYCS
CYGB CYP1A1 CYP1B1 CYP20A1 CYP2R1 CYP2S1 CYS1 DACT2 DAG1 DAP DAPK2 DCAF12L2 DCAF17 DCLK2 DCPS DCTN2 DDHD1 DDHD2 DDI2 DDX41 DDX51 DEFB126 DEFB127 DEGS1 DENND1A
DENND6B DGKE DGKH DGKZ DHCR24 DHRS13 DHRS3 DHX15 DHX32 DHX9 DIPK1A DIS3L DKK1 DLG4 DLGAP4 DLX2 DMRT2 DMRTA2 DMXL1 DNAAF5 DNAH10 DNAJC25-GNG10 DNAJC5 DNAJC6 DNM3
DNMT3A DOCK1 DOCK5 DOCK7 DOK6 DOT1L DPP4 DPYS DRD2 DSCC1 DST DSTN DTWD2 DTYMK DUSP10 DUSP15 DUSP2 DUSP22 DUSP7 DUSP8 DUX4 DVL3 DYNC1H1 DYRK1A EBF4
EBLN2 EBPL ECEL1 EDF1 EED EEF1A1 EEF1A2 EEF1AKMT2 EEPD1 EFCAB13 EFCAB14 EFCC1 EFNA2 EFR3A EGLN1 EHMT1 EI24 EID2 EIF2AK3 EIF3B EIF3D EIF3E EIF4A3 EIF4H ELFN2
ELL EMC8 EME2 EMILIN2 EMILIN3 EML4 EMSY EMX1 EN2 ENAH ENDOD1 ENDOG ENOSF1 ENTPD2 ENTPD4 ENY2 EPB41L4B EPC1 EPGN EPHX3 EPM2A EPS15L1 ERLIN1 ERLIN2 ERMP1
ERO1A ERRFI1 ESPN ESR1 ESYT2 ETNK2 ETV3 EVC EVL EXOSC6 EXOSC7 EXTL3 F8A1 F9 FAAP100 FABP9 FADS1 FADS2 FAH FAM107B FAM117B FAM120A FAM162A FAM168B FAM174B
FAM174C FAM184A FAM20B FAM20C FAM234A FAM241B FAM50A FAM53A FAM78A FAM81A FAM89B FANCD2 FARP1 FASN FASTKD4 FAT1 FAXC FBL FBLL1 FBLN1 FBXL14 FBXL16 FBXL2 FBXL5 FBXL6
FBXO10 FBXO15 FBXO30 FBXO31 FBXO34 FBXO41 FBXO42 FBXW4 FBXW5 FBXW8 FCMR FDX1 FEM1C FGF3 FGG FGGY FIGNL1 FKBP9 FLNB FLNC FLYWCH1 FMNL1 FMNL3 FNDC10 FNDC5
FNDC9 FNIP2 FOXB2 FOXD3 FOXF2 FOXI3 FOXK1 FOXK2 FOXL2 FOXN4 FOXO3 FRAT1 FRMD3 FRMD5 FRRS1L FSCN1 FSTL3 FUBP3 FXN FYN FZD5 FZD8 FZD9 GAA GAB2
GABRB3 GABRD GAD2 GADD45GIP1 GALC GALNT1 GALNT10 GALNT11 GALNT15 GALNT2 GALNT3 GALR2 GAPDH GAREM1 GAS6 GBX1 GCGR GCLC GCLM GDNF GET4 GFER GFPT1 GFRA3 GGACT
GGH GINS1 GJA10 GJA3 GLCCI1 GLRX5 GLT1D1 GLT8D2 GLTP GMDS GMEB1 GMEB2 GMPPA GNA11 GNAI1 GNAQ GNAS GNB4 GNG4 GNL3 GNPTAB GOLM1 GOLPH3 GPAT4 GPI
GPN1 GPR135 GPR150 GPR157 GPR161 GPR25 GPR27 GPR65 GPRC5A GPRIN2 GPT2 GRHL1 GRIK4 GRIN3B GRM6 GRPEL1 GRSF1 GSC2 GSG1L GSR GTF2E2 GTF2IRD2 GTF2IRD2B GUCY1A1 GUCY2D
GUK1 GXYLT2 GZF1 GZMH H2AC4 H3C14 H3C7 H6PD HARS2 HBS1L HCCS HDAC7 HDAC9 HECA HECW2 HEG1 HERC4 HES4 HEXB HEY1 HGSNAT HHEX HILPDA HIPK2 HIVEP1
HK1 HM13 HMGN1 HMGXB3 HMX1 HNRNPL HOMER2 HOMER3 HOXA13 HOXD11 HOXD8 HOXD9 HPRT1 HPS6 HRK HSD11B2 HSPA12A HTATSF1 HUNK IARS1 IBA57 IBTK IFFO2 IFI44L IFRD1
IFT140 IFT70A IGFBP2 IGFBP3 IGFL4 IGSF21 IHH IL18 IL1RAP IL21R ILKAP IMMP2L IMMT IMP3 IMPA2 INO80 INSM1 INSYN1 IRAK2 IRF2BP1 IRF2BP2 IRX2 ISM1 ISM2 ITFG2
ITGA9 ITGB1BP1 ITGB5 ITPK1 JAG2 JAKMIP1 JPH1 JUN KANK1 KANK3 KAZN KBTBD13 KBTBD7 KCNA7 KCNC4 KCNG1 KCNIP2 KCNK12 KCNK17 KCNK4 KCNQ2 KCTD10 KCTD11 KCTD13 KCTD6
KDM1B KDM2B KDM4B KDM4C KHNYN KIAA0232 KIAA0753 KIAA1958 KIF2A KIF7 KITLG KL KLF11 KLF16 KLF3 KLF4 KLHL32 KLHL35 KLHL6 KMT2C KMT5B KRABD3 KREMEN1 KRT36 KRT86
KRTAP12-1 KRTAP20-3 KRTAP22-1 LAMA5 LAMC1 LAMTOR3 LARP4B LCMT2 LCN12 LDHA LFNG LGMN LHFPL6 LHPP LHX3 LILRA4 LIMA1 LIMD1 LINGO1 LINGO3 LIPT2 LLGL1 LMO1 LMO7 LMTK3
LOC389831 LOC389895 LONP1 LONRF1 LOX LPAR6 LPCAT1 LPGAT1 LPIN2 LPP LRIG1 LRIG3 LRP11 LRRC19 LRRC27 LRRC58 LRRFIP1 LSM14B LTBP2 LTBP3 LUC7L2 LY6H LYSMD2 LZTS3 MAD2L2
MAFA MAFF MAGEF1 MAGI3 MALT1 MAN2A2 MANBA MANEAL MAP1LC3B MAP3K20 MAP3K21 MAP3K8 MAP4K4 MAP6 MAPK1 MAPK11 MAPK1IP1L MAPK9 MAPKAPK5 MARCHF11 MARCHF7 MARK1 MARS1 MARS2 MATK
MBD1 MBD3 MBNL2 MBOAT2 MBP MBTPS1 MCAT MDFIC ME1 MED13L MEMO1 MESP1 MET METRN METRNL METTL8 MEX3B MEX3D MFHAS1 MFSD12 MGAT4A MGAT4B MIB2 MID1 MIF
MIGA1 MIMS1 MINDY2 MISP3 MKRN2 MLH1 MMP12 MMP24 MN1 MNMIP1 MNX1 MOB3A MON1B MOV10L1 MPI MPPED1 MPRIP MPZL1 MRPL12 MRPL20 MRPS26 MRPS30 MRPS6 MTA1 MTCH2
MTCL2 MTFMT MTFP1 MTHFD1L MTHFD2L MTSS2 MUC1 MVB12B MXD4 MXI1 MYBL1 MYEF2 MYH13 MYO1C MYO5A MYO5B MYO7B MYO9A MZT2B N4BP2L2 NABP1 NADK NADK2 NAGLU NALCN
NAMPT NANOS1 NAPRT NARF NBPF1 NBPF10 NBPF20 NCAPG2 NCCRP1 NCK2 NCOA4 NCOA5 NCOR2 NCS1 NDFIP2 NDUFA9 NDUFAF8 NDUFB10 NDUFS3 NEBL NECAB3 NECTIN3 NEFH NEK6 NELFB
NELFCD NETO1 NETO2 NEURL1 NFATC2 NFE2L2 NFIX NFKB1 NHERF2 NIBAN2 NIFK NIPA1 NIPA2 NIPSNAP3A NKAIN1 NKD1 NKD2 NKTR NKX6-1 NLGN2 NLN NME1 NME6 NMNAT1 NMRK1
NMU NOCT NOL3 NOL4 NOL4L NOP53 NOTCH2 NOTCH2NLA NPAS3 NPB NPEPPS NPFFR2 NPTX2 NPW NR1D2 NR2C2AP NR3C1 NR5A1 NRARP NRF1 NRG3 NRL NSMF NT5C NT5DC1
NT5DC2 NTHL1 NTRK2 NTRK3 NUAK1 NUBPL NUCLEOLIN NUDT18 NUDT19 NUDT6 NUMBL NUP210 NUP214 NUP58 NVL NXN NXNL2 OGDHL OGFRL1 OLA1 OLFM1 OLIG1 ONECUT2 ONECUT3 OR1J1
OR2T1 OR4C3 OR4N5 OR51M1 OR51Q1 OR52H1 OR8J1 OSGIN2 OTUD1 OTUD5 OTULIN OXCT2 OXSM P4HA1 P4HA2 P4HA3 P4HB PABPC4L PACS1 PACS2 PAFAH1B1 PAM PAM16 PANK1 PAQR6
PARD3B PARK7 PARP6 PARVB PATE1 PATJ PATZ1 PBLD PCDHB8 PCDHGC3 PCM1 PCNX2 PCSK1N PDCD7 PDE4A PDE4DIP PDGFA PDHA2 PDIA3 PDIA6 PDK1 PDK3 PDLIM3 PDS5A PDXK
PDXP PDZRN3 PEPD PER2 PET117 PEX10 PFKFB3 PFKFB4 PFKL PFKM PFKP PFN3 PGAM1 PGAP1 PGBD5 PGD PGK1 PGLS PGM1 PGP PHF10 PHF21A PHLDB2 PHPT1 PIAS4
PICALM PID1 PIGT PIGZ PIK3R1 PIK3R3 PIM3 PINK1 PINX1 PIP4K2A PIP5K1C PITPNM1 PKIA PKM PKNOX1 PLAAT1 PLCG1 PLCH1 PLD1 PLD6 PLOD2 PLPPR3 PLPPR5 PLXND1 PM20D2
PMEPA1 PNPLA8 PNRC1 PODXL2 POLA2 POLR2L POM121 POM121C POMP POU3F3 PPAN-P2RY11 PPFIA1 PPIF PPM1N PPP1CA PPP1CB PPP1R12C PPP1R13B PPP1R21 PPP1R3C PPP1R3E PPP1R3F PPP1R3G PPP3R1 PPP4R2
PPP4R3A PPP4R4 PPP6R1 PRAP1 PRDM11 PRDM15 PRDM2 PRDM4 PRDX4 PREP PREX1 PRICKLE1 PRKACA PRKAG2 PRKAR2A PRKAR2B PRKD1 PRKN PRMT9 PROSER2 PRRC2B PRRC2C PRRT2 PRRX2 PRXL2C
PSD3 PSEN2 PSMA7 PSTK PTBP2 PTGES2 PTGES3 PTK2 PTMA PTOV1 PTPN13 PTPN21 PTPRK PTPRM PTTG1IP PURB PXDC1 PXMP2 PXYLP1 PYGB PYHIN1 QTMAN R3HDM4 RAB11FIP3 RAB11FIP4
RAB11FIP5 RAB3IL1 RAB40C RAB6A RAB7A RABGAP1L RABGEF1 RABGGTA RABL2B RAD51 RAF1 RAI1 RALGDS RALGPS2 RAN RAP1GDS1 RAP2A RAPGEF4 RAPGEF5 RASA2 RASA4B RASGEF1C RASGRP2 RASL10A RASL12
RASSF8 RAVER2 RBBP7 RBFOX2 RBM38 RBPJ RCC1 RCOR1 REEP1 REEP3 RELA RELL1 RELL2 REST RETREG2 REX1BD REXO4 RFTN1 RGPD1 RGPD3 RGPD8 RGS19 RGS22 RHBDF2 RHO
RIC1 RILPL1 RIMKLA RIMS4 RIN1 RIN3 RIOX2 RLF RLIM RNASEH2A RNASEH2B RNF103 RNF122 RNF126 RNF130 RNF135 RNF139 RNF144A RNF148 RNF150 RNF152 RNF157 RNF187 RNF19A RNF19B
RNF2 RNF207 RNF208 RNF213 RNF225 RNF24 RNFT2 RNH1 RNPEP ROBO1 ROBO2 ROCK2 ROGDI ROPN1 ROR1 ROR2 RORA RP9 RPL3 RPRD1A RPRML RPS10-NUDT3 RPS6KA2 RPS6KL1 RRAD
RRM2 RTF2 RTL6 RTN1 RUFY2 RUFY3 RUNX1 RUNX3 RXRA RYBP S100A10 S1PR4 SAC3D1 SACK1F SACS SALL3 SAMD1 SAMD11 SAMD5 SAMD8 SAP30 SARAF SARM1 SBF2 SCAF4
SCAPER SCARB2 SCCPDH SCGB1C1 SCN8A SCO2 SCRIB SCRN1 SCUBE2 SDCBP SDK1 SDK2 SEC14L1 SEC16B SEC61G SELENOO SELENOS SELP SEMA3C SENP8 SEPTIN10 SEPTIN11 SERPINB7 SET SETD9
SF3B2 SFMBT2 SFRP1 SFRP5 SFXN1 SFXN2 SGK3 SH3GLB1 SH3RF3 SHANK3 SHC2 SHC3 SHISA2 SHISA6 SHISA8 SHOC1 SHROOM3 SIAH2 SIK3 SIRT1 SKI SLBP SLC12A9 SLC13A3 SLC15A4
SLC16A3 SLC1A1 SLC1A2 SLC22A1 SLC22A24 SLC22A3 SLC22A31 SLC24A3 SLC25A1 SLC25A10 SLC25A15 SLC25A16 SLC25A22 SLC25A37 SLC25A40 SLC25A43 SLC26A7 SLC2A13 SLC2A5 SLC2A8 SLC30A4 SLC35E1 SLC35E2B SLC35F1 SLC36A4
SLC38A1 SLC39A10 SLC49A4 SLC4A7 SLC66A2 SLC9A3 SLC9A7 SLIT2 SLU7 SMAD1 SMAD4 SMAP1 SMARCA4 SMCHD1 SMIM10L2B SMO SMPD2 SMYD3 SNAI2 SNAPC3 SNCAIP SNED1 SNRNP25 SNTA1 SNTB2
SNX14 SNX27 SNX7 SNX9 SOBP SOCS6 SORCS2 SOWAHA SOX12 SOX6 SPATA33 SPG21 SPINDOC SPINK2 SPINT3 SPIRE1 SPNS2 SPON1 SPOPL SPR SPSB1 SPTBN4 SQSTM1 SRBD1 SRD5A3
SRP9 SRPK2 SRRM3 SRSF12 SRSF9 SRXN1 SSH1 SSRP1 SSX2IP STARD4 STARD7 STAT5A STAT5B STC2 STK11 STK25 STON1-GTF2A1L STXBP5 SUCLA2 SUCO SUGCT SUMO3 SUN2 SUPT3H SURF4
SURF6 SUSD4 SUSD5 SUSD6 SYCP2L SYN2 SYNE4 SYNJ2 SYPL2 TAB1 TAB2 TAF1B TAF4 TAF5L TAFA5 TAMM41 TAPT1 TARBP1 TARS3 TASOR TBC1D3 TBC1D5 TBC1D9B TBK1 TBL1X
TBL2 TBL3 TBP TBX4 TCERG1L TCF12 TCF15 TCF21 TCF7 TCFL5 TDRP TEDC1 TEKT1 TEKTL1 TENT4A TENT5A TENT5D TESK1 TET2 TET3 TEX47 TFG TFRC TGFBR1 TGFBR3
THEM4 THOC7 TICRR TIGAR TIGD6 TIMM23 TIMP2 TIPIN TJP1 TJP2 TLE2 TLE5 TM2D3 TM9SF3 TMCC3 TMED7-TICAM2 TMEM151A TMEM158 TMEM171 TMEM178B TMEM179 TMEM179B TMEM18 TMEM185A TMEM185B
TMEM187 TMEM201 TMEM214 TMEM221 TMEM238 TMEM248 TMEM25 TMEM250 TMEM254 TMEM268 TMEM42 TMEM44 TMEM63B TMEM64 TMEM70 TMEM87B TNFAIP2 TNFRSF13C TNFSF15 TONSL TOP2B TOR1B TOR2A TOR3A TP53BP1
TP53INP1 TPBGL TPD52 TPI1 TPK1 TPRA1 TPRG1L TPRN TPTE TRAF3 TRAF5 TRIM28 TRIM33 TRIM37 TRIM42 TRIM58 TRIM65 TRIM67 TRIM71 TRIO TRMU TRNP1 TRPC3 TRPM7 TSKU
TSNARE1 TSPAN5 TSPAN9 TSR3 TTC28 TTC3 TTL TTLL1 TTLL12 TTN TUBB2A TUBB3 TWIST1 TXLNA TXN TXNDC5 TXNL4A UBAC1 UBALD1 UBE2E2 UBE2J1 UBE2O UBE2Q1 UBE2Q2 UBE2V2
UBE3C UBE4A UBR3 UBR4 UBTF UBXN4 UGT2B7 ULK2 UNC119B UNKL URI1 USF2 USP12 USP14 USP17L11 USP25 USP28 USP31 USP35 USP36 USP37 USP4 UTF1 UTP15 UTP18
UTS2R UVRAG UVSSA VAPA VAPB VAV2 VCAM1 VDAC1 VDAC2 VIPR2 VPS26C VPS36 VPS37C VSIG10L VWA1 WASF3 WASHC1 WDR18 WDR33 WDR45B WDR5 WDR54 WDR77 WHAMM WNK2
WNT9A WRN WSCD1 WTIP WWP1 WWTR1 XKR6 XKR8 XPNPEP1 XXYLT1 XYLB XYLT2 YBX2 YBX3 YEATS2 YPEL1 YPEL5 YTHDF1 YWHAG ZBTB1 ZBTB21 ZBTB34 ZBTB35 ZBTB39 ZBTB44
ZBTB46 ZC3HAV1L ZCCHC14 ZDHHC18 ZDHHC24 ZEB1 ZFHX3 ZHX3 ZIC2 ZMAT1 ZMAT3 ZMYND19 ZNF12 ZNF141 ZNF248 ZNF274 ZNF276 ZNF280D ZNF292 ZNF318 ZNF324 ZNF331 ZNF333 ZNF358 ZNF362
ZNF382 ZNF385C ZNF385D ZNF395 ZNF470 ZNF510 ZNF514 ZNF527 ZNF532 ZNF544 ZNF589 ZNF592 ZNF596 ZNF598 ZNF624 ZNF653 ZNF667 ZNF696 ZNF706 ZNF718 ZNF746 ZNF750 ZNF75A ZNF770 ZNF783
ZNF839 ZNF891 ZNRF3 ZSCAN2 ZSCAN20 ZSWIM6 ZXDC ZYX ZZZ3

Set: SMAD3 30307970 ChIP-Seq HCASMC Human CoronaryArtery
Study: PMID:30307970
